Set: pvhl
Species: Homo sapiens
Database: Harmonizome dataset GeneRIF Biological Term Annotations
Set type: biological term
Association: gene-biological term associations from literature-supported statements describing functions of genes
Measurement: association by literature curation

Genes (43):
ADRB2 AKT1 BCL2L11 CA9 CARD9 CBL CHEK2 CTNNB1 CXCR4 E2F1 EGFR EGLN1 EGLN3 EPAS1 HIF1A HNRNPA2B1 HSP90AA1 HSPA4 HSPB1 IGF1R IGF2BP3 IREB2 JADE1 KDR KLF4
KLHL20 MAD2L1 MDM2 NEK1 NFKB1 PAX2 PDCD5 PRKCD RACK1 S100P SKP2 SOD2 SPP1 STAT3 TNF TP53 VHL ZNF197
